Organism: Homo sapiens
Source: CellAge

Genes (734):
AASS, ABHD3, ACTL6A, ACTR5, ADAMTS6, ADGRA3, ADSL, AEBP1, AKAP12, ALKBH2, ALYREF, AMPH, ANLN, ANP32A, ANP32B, ANP32E, APCDD1L, APEX1, APEX2, APOBEC3B, APOC1, ARHGAP11A, ARL6IP6, AS3MT, ASF1B,
ASNS, ASPM, ATAD2, ATP5F1C, AURKA, AURKB, BANF1, BARD1, BAZ1A, BAZ1B, BCL2L12, BCS1L, BGN, BIRC5, BLM, BORA, BRCA1, BRI3BP, BRIP1, BRIX1, BUB1, BUB1B, BUB3, BUD13, C19orf48P,
C1orf174, C1QBP, C8orf88, CALML4, CASP1, CBR3, CBS, CBX3, CBX5, CCBE1, CCDC138, CCDC77, CCDC8, CCNA2, CCNB1, CCNB2, CCNE2, CCNF, CCNJ, CCT2, CCT5, CDC20, CDC25B, CDC25C, CDC42EP4,
CDC45, CDC6, CDC7, CDCA2, CDCA3, CDCA4, CDCA5, CDCA7, CDCA7L, CDCA8, CDH11, CDK1, CDK2, CDK4, CDK5RAP2, CDKN2C, CDKN3, CDT1, CEBPZ, CENPA, CENPE, CENPF, CENPH, CENPI, CENPK,
CENPM, CENPN, CENPQ, CENPU, CENPW, CEP128, CEP135, CEP15, CEP162, CEP20, CEP55, CEP57, CEP57L1, CEP70, CEP78, CEP83, CGAS, CHAF1A, CHAF1B, CHD1, CHEK1, CIP2A, CIT, CKAP2, CKAP2L,
CKS1B, CKS2, CLDN11, CLSPN, CMC2, CMSS1, CNOT6, CNRIP1, CNTRL, COL15A1, COL5A3, COL6A3, COLEC12, COQ2, COQ3, CPAP, CPNE2, CRISPLD1, CRYBG1, CSE1L, CTCF, CTDSPL2, CTNNAL1, CTSC, CWF19L1,
CXCL12, CYTL1, DARS1, DARS2, DAZAP1, DBF4, DBI, DCHS1, DCPS, DDIAS, DDIT4L, DDX11, DDX18, DDX39A, DEK, DEPDC1, DEPDC1B, DERA, DFFB, DHFR, DHX15, DIS3L, DKC1, DLGAP5, DNA2,
DNMT1, DOCK11, DONSON, DPH5, DPYSL3, DSCC1, DSN1, DTL, DTYMK, DUT, DYNC2I2, E2F2, E2F8, EBNA1BP2, EBP, ECHDC3, ECT2, EEF1E1, EFS, EGR1, EIF3CL, EIF4A3, EIF4EBP1, ELOVL2, EMILIN1,
EMILIN2, EML4, EMP2, ENO1, ENPP2, ENY2, EPB41L2, ERCC6L, ERH, ERI1, ESCO2, ESPL1, ETS1, ETV4, EWSR1, EXO1, EXOSC8, EXOSC9, EZH2, FABP5, FAIM, FAM111A, FAM111B, FANCA, FANCD2,
FANCE, FANCG, FANCI, FANCM, FBL, FBXO5, FEN1, FH, FIGNL1, FKBP11, FKBP5, FOXM1, FST, FUBP1, FUS, FUT4, G2E3, GAR1, GART, GAS2L3, GEM, GEMIN6, GEN1, GFPT2, GGCT,
GGH, GINS1, GINS2, GINS3, GINS4, GLUL, GMNN, GMPS, GNG2, GNL3, GPSM2, GSDMD, GTPBP6, GTSE1, GUCY1B1, GUSB, H1-0, H1-1, H1-10, H1-5, H2AC14, H2AX, H2AZ1, H2AZ2, H3C11,
H3C12, H4C3, HACD4, HAS2, HASPIN, HAT1, HAUS1, HAUS4, HAUS6, HAUS7, HAUS8, HELLS, HEPH, HJURP, HMGA1, HMGA2, HMGB1, HMGB2, HMGB3, HMGN2, HMMR, HNRNPA1, HNRNPA2B1, HNRNPA3, HNRNPAB,
HNRNPC, HNRNPD, HNRNPDL, HNRNPF, HNRNPH1, HNRNPH3, HNRNPM, HNRNPR, HNRNPU, HOXA5, HPRT1, HS3ST3A1, HSPA2, HTRA3, HYLS1, ID4, IER2, IFT25, IL11, ILF2, ILF3, IMPA2, IMPDH2, INSIG1, IQCC,
IRAK3, JPT2, KDM1A, KHDRBS1, KHSRP, KIF11, KIF14, KIF15, KIF18A, KIF18B, KIF20A, KIF20B, KIF22, KIF23, KIF2C, KIF4A, KIFC1, KITLG, KNL1, KNSTRN, KNTC1, KPNA2, LBR, LDB2, LMNB1,
LMNB2, LONRF1, LRRC8C, LSAMP, LSM2, LSM3, LSM5, LSM6, LXN, LY6K, LYAR, LYSET, MAD2L1, MAD2L2, MALL, MARCKSL1, MASTL, MAT2A, MATN2, MBOAT1, MCM10, MCM2, MCM3, MCM4, MCM5,
MCM6, MCM7, MCM8, MCMBP, MCUB, MDK, MED30, MELK, MEX3B, MGMT, MIOS, MIS12, MIS18A, MIS18BP1, MIX23, MKI67, MLPH, MND1, MNS1, MRE11, MRPL1, MRPL11, MRPL23, MRPL3, MRPL48,
MRPS15, MRPS9, MRTO4, MSH2, MSH6, MSL2, MT1E, MTERF3, MTFR2, MTHFD1, MTHFD2, MTIF2, MYBL2, MYO19, MZT1, NAALADL1, NARS2, NASP, NCAPD2, NCAPD3, NCAPG, NCAPG2, NCAPH, NCEH1, NDC1,
NDC80, NEIL3, NEK2, NEMP1, NETO2, NEURL1B, NIBAN1, NIP7, NMI, NOL11, NOP56, NOP58, NOPCHAP1, NPM1, NRAS, NRM, NSMCE4A, NT5C, NT5DC2, NTAQ1, NUCKS1, NUDCD1, NUDT1, NUDT15, NUDT21,
NUF2, NUP107, NUP205, NUP35, NUP37, NUP54, NUP62, NUP85, NUSAP1, NXT1, NXT2, ODC1, OIP5, OLFML2A, OLFML3, ORC1, ORC2, ORC6, PA2G4, PABPN1, PAFAH1B3, PAGR1, PAICS, PAQR4, PARP1,
PARPBP, PAXIP1, PBK, PCK2, PCLAF, PCNA, PCNT, PCOLCE, PFAS, PFKP, PGBD1, PHB2, PHC1, PHF10, PHF19, PHGDH, PIM1, PIMREG, PKDCC, PKMYT1, PLAC9, PLEKHO1, PLK1, PLK4, PM20D2,
POC1A, POLA1, POLA2, POLD1, POLD2, POLD3, POLE, POLE2, POLQ, POLR2D, POSTN, PPIH, PPP1CC, PPP1R14A, PRC1, PRIM1, PRIM2, PRIMPOL, PRKAR2B, PRMT3, PRMT6, PRPF38A, PRPF4, PRPS2, PRR11,
PRR16, PRRX1, PRTFDC1, PRXL2A, PSMC3IP, PSME1, PSMG3, PSRC1, PTBP1, PTER, PTGS1, PTMA, PTTG1, PTX3, PUM3, PXMP2, PYCARD, QNG1, QSER1, RACGAP1, RAD21, RAD51, RAD51AP1, RAD51D, RAD54B,
RAD54L, RANBP1, RASL11B, RBBP7, RBBP8, RBIS, RBL1, RBMX, RBP1, RBPMS2, RCN3, REXO5, RFC2, RFC3, RFC4, RFLNB, RFWD3, RGS17, RIF1, RIN1, RMI1, RMI2, RNASEH2A, RNF138, RNF168,
RPA3, RPL22L1, RPL39L, RPL4, RPL5, RPS16, RPS9, RRM1, RRM2, RSRC1, RUMY4, RUNX1T1, RUVBL1, SAAL1, SACK1D, SAE1, SAFB, SAPCD2, SCARA3, SCD, SDHAF3, SEH1L, SELENBP1, SEPHS1, SERPINF1,
SET, SF3B3, SFPQ, SFRP1, SGO1, SGO2, SHCBP1, SHMT2, SKA1, SKA2, SKA3, SKP2, SLC1A3, SLC25A40, SLC25A5, SLC35F2, SLC38A5, SLC43A3, SLC5A6, SLC7A5, SLFN11, SLIT2, SMC2, SMC3, SMC4,
SMCHD1, SNCAIP, SNRNP40, SNRPA, SNRPB, SNRPB2, SNRPC, SNRPD1, SNRPE, SNRPF, SNX5, SOCS2, SOX11, SPAG5, SPC25, SPHK1, SRSF3, SRSF7, SSRP1, SSX2IP, STIL, STK26, STMN1, STMN3, STOML2,
SUCLG2, SUPT16H, SUV39H2, SV2A, SYNCRIP, TACC3, TAF1A, TAF1B, TAF5, TCERG1, TCF19, TCF3, TCOF1, TCP1, TENT5B, TENT5C, TEX30, TFAM, THG1L, THOC1, TIFA, TIMELESS, TIPIN, TK1, TMA16,
TMEM119, TMPO, TNFRSF19, TNFRSF1B, TOMM40, TOP2A, TOPBP1, TPRKB, TPX2, TRA2B, TRAP1, TRIM28, TRIM59, TRIM6, TRIP13, TRMT5, TROAP, TSEN15, TTF1, TTK, TUBA1B, TUBB, TUBB4B, TUBGCP3, TUSC1,
TWIST1, TYMS, UBA2, UBE2C, UBE2S, UBE2T, UBR7, UCHL5, UHRF1, UMPS, URB2, USP1, USP3, UTP11, UTP20, VRK1, WDR5, WDR54, WDR75, WDR76, XPO1, YEATS4, ZDHHC6, ZFAND1, ZFHX4,
ZNF22, ZNF300, ZNF367, ZNF511, ZNF662, ZNF711, ZW10, ZWILCH, ZWINT

Gene list: Underexpressed in senescent cells
